Organism: Homo sapiens
Source: miEAA, GO Annotations indirect mature

microRNAs (60):
hsa-let-7b-5p, hsa-miR-1-3p, hsa-miR-101-3p, hsa-miR-101-5p, hsa-miR-105-5p, hsa-miR-106b-5p, hsa-miR-124-3p, hsa-miR-1247-5p, hsa-miR-125a-5p, hsa-miR-130b-5p, hsa-miR-1323, hsa-miR-136-5p, hsa-miR-138-5p, hsa-miR-140-5p, hsa-miR-145-5p, hsa-miR-182-5p, hsa-miR-192-5p, hsa-miR-193b-3p, hsa-miR-199a-5p, hsa-miR-206, hsa-miR-215-5p, hsa-miR-24-3p, hsa-miR-3135b, hsa-miR-3194-3p, hsa-miR-329-3p,
hsa-miR-335-5p, hsa-miR-338-5p, hsa-miR-362-3p, hsa-miR-3652, hsa-miR-3714, hsa-miR-377-3p, hsa-miR-3910, hsa-miR-3942-3p, hsa-miR-3973, hsa-miR-4430, hsa-miR-4691-5p, hsa-miR-4760-3p, hsa-miR-4793-5p, hsa-miR-495-3p, hsa-miR-500b-3p, hsa-miR-506-3p, hsa-miR-515-5p, hsa-miR-5196-3p, hsa-miR-519e-5p, hsa-miR-520g-3p, hsa-miR-520h, hsa-miR-524-5p, hsa-miR-548o-3p, hsa-miR-5590-5p, hsa-miR-5691,
hsa-miR-592, hsa-miR-607, hsa-miR-610, hsa-miR-6501-3p, hsa-miR-6792-3p, hsa-miR-6802-3p, hsa-miR-6805-3p, hsa-miR-6884-3p, hsa-miR-8485, hsa-miR-9-5p

microRNA set: tissue homeostasis (GO:0001894)
